Organism: Homo sapiens
Source: Probes & Drugs

Targets (4):
- CSNK1E (casein kinase 1 epsilon): biochemical pActivity 5.34
- CSNK1D (casein kinase 1 delta): biochemical pActivity 5.07
- CDK13 (cyclin dependent kinase 13): biochemical pActivity 8.3
- CDK12 (cyclin dependent kinase 12): biochemical pActivity 7.85

Compound: CU-0905
